# Hereditary thrombophilia due to congenital histidine-rich (poly-L) glycoprotein deficiency ORPHA:217467

Organism: Homo sapiens
Source: Enrichr library Orphanet Augmented 2021
Set type: genes associated with a disease
Resource: http://www.orphadata.org/

Genes (101):
- A1BG (alpha-1-B glycoprotein)
- ABCG5 (ATP binding cassette subfamily G member 5)
- ACOT12 (acyl-CoA thioesterase 12)
- ACSM2A (acyl-CoA synthetase medium chain family member 2A)
- ACSM2B (acyl-CoA synthetase medium chain family member 2B)
- ADH4 (alcohol dehydrogenase 4 (class II), pi polypeptide)
- AFM (afamin)
- AGXT (alanine--glyoxylate aminotransferase)
- AGXT2 (alanine--glyoxylate aminotransferase 2)
- AKR1C4 (aldo-keto reductase family 1 member C4)
- AKR1D1 (aldo-keto reductase family 1 member D1)
- ALDH8A1 (aldehyde dehydrogenase 8 family member A1)
- ANGPTL3 (angiopoietin like 3)
- APCS (amyloid P component, serum)
- APOA2 (apolipoprotein A2)
- APOA5 (apolipoprotein A5)
- APOC1P1 (apolipoprotein C1 pseudogene 1)
- APOC3 (apolipoprotein C3)
- APOC4 (apolipoprotein C4)
- APOF (apolipoprotein F)
- APOH (apolipoprotein H)
- ASGR1 (asialoglycoprotein receptor 1)
- BHMT (betaine--homocysteine S-methyltransferase)
- C3P1 (complement 3 precursor pseudogene)
- C4BPB (complement component 4 binding protein beta)
- C8A (complement C8 alpha chain)
- C8B (complement C8 beta chain)
- C9 (complement C9)
- CA5A (carbonic anhydrase 5A)
- CCDC198 (coiled-coil domain containing 198)
- CCL16 (C-C motif chemokine ligand 16)
- CCND2P1 (cyclin D2 pseudogene 1)
- CFHR1 (complement factor H related 1)
- CFHR2 (complement factor H related 2)
- CFHR4 (complement factor H related 4)
- CFHR5 (complement factor H related 5)
- CPB2 (carboxypeptidase B2)
- CPN2 (carboxypeptidase N subunit 2)
- CRP (C-reactive protein)
- CYP1A2 (cytochrome P450 family 1 subfamily A member 2)
- CYP2B6 (cytochrome P450 family 2 subfamily B member 6)
- CYP2C9 (cytochrome P450 family 2 subfamily C member 9)
- CYP2E1 (cytochrome P450 family 2 subfamily E member 1)
- CYP3A4 (cytochrome P450 family 3 subfamily A member 4)
- CYP3A43 (cytochrome P450 family 3 subfamily A member 43)
- CYP4A11 (cytochrome P450 family 4 subfamily A member 11)
- CYP4A22 (cytochrome P450 family 4 subfamily A member 22)
- CYP8B1 (cytochrome P450 family 8 subfamily B member 1)
- DPYS (dihydropyrimidinase)
- F11 (coagulation factor XI)
- F13B (coagulation factor XIII B chain)
- F9 (coagulation factor IX)
- FYTTD1P1 (forty-two-three domain containing 1 pseudogene 1)
- G6PC1 (glucose-6-phosphatase catalytic subunit 1)
- GC (GC vitamin D binding protein)
- HAMP (hepcidin antimicrobial peptide)
- HAO1 (hydroxyacid oxidase 1)
- HAO2 (hydroxyacid oxidase 2)
- HP (haptoglobin)
- HRG (histidine rich glycoprotein)
- HSD17B13 (hydroxysteroid 17-beta dehydrogenase 13)
- ITIH1 (inter-alpha-trypsin inhibitor heavy chain 1)
- KNG1 (kininogen 1)
- LIPC (lipase C, hepatic type)
- MBL2 (mannose binding lectin 2)
- NR1I3 (nuclear receptor subfamily 1 group I member 3)
- OR10J6P (olfactory receptor family 10 subfamily J member 6 pseudogene)
- PAH (phenylalanine hydroxylase)
- PIPOX (pipecolic acid and sarcosine oxidase)
- PLG (plasminogen)
- PON1 (paraoxonase 1)
- PRODH2 (proline dehydrogenase 2)
- RDH16 (retinol dehydrogenase 16)
- RTP3 (receptor transporter protein 3)
- SERPINA10 (serpin family A member 10)
- SERPINA4 (serpin family A member 4)
- SERPINA7 (serpin family A member 7)
- SERPINC1 (serpin family C member 1)
- SLC13A5 (solute carrier family 13 member 5)
- SLC17A1 (solute carrier family 17 member 1)
- SLC17A2 (solute carrier family 17 member 2)
- SLC17A3 (solute carrier family 17 member 3)
- SLC22A10 (solute carrier family 22 member 10 (gene/pseudogene))
- SLC22A7 (solute carrier family 22 member 7)
- SLC22A9 (solute carrier family 22 member 9)
- SLC25A47 (solute carrier family 25 member 47)
- SLC27A5 (solute carrier family 27 member 5)
- SLC2A2 (solute carrier family 2 member 2)
- SLCO1B1 (solute carrier organic anion transporter family member 1B1)
- SMUG1P1 (single-strand-selective monofunctional uracil-DNA glycosylase 1 pseudogene 1)
- SPP2 (secreted phosphoprotein 2)
- SULT2A1 (sulfotransferase family 2A member 1)
- TAT (tyrosine aminotransferase)
- TFR2 (transferrin receptor 2)
- UGT1A1 (UDP glucuronosyltransferase family 1 member A1)
- UGT1A9 (UDP glucuronosyltransferase family 1 member A9)
- UGT2B10 (UDP glucuronosyltransferase family 2 member B10)
- UGT2B27P (UDP glucuronosyltransferase family 2 member B27, pseudogene)
- UGT2B4 (UDP glucuronosyltransferase family 2 member B4)
- UPB1 (beta-ureidopropionase 1)
- UROC1 (urocanate hydratase 1)
